Organism: Arabidopsis thaliana
Source: Gene Ontology annotations
Aspect: molecular function
Evidence codes: IMP mutant phenotype

Genes annotated directly (1):
- AT4G14090 (UDP-Glycosyltransferase superfamily protein): enables, IMP PMID:15807784

GO term: anthocyanin 5-O-glucosyltransferase activity
Catalysis of the reaction: an anthocyanin + UDP-D-glucose = an anthocyanin-5-O-glucoside + UDP.
Identifier: GO:0080018
Parent terms: is a UDP-glucosyltransferase activity
